Organism: Schizosaccharomyces pombe
Source: Gene Ontology annotations
Aspect: molecular function
Evidence codes: ISO sequence orthology

Genes annotated directly (1):
- oac1 (anion transporter): enables, ISO

GO term: oxaloacetate transmembrane transporter activity
Enables the transfer of oxaloacetate, the anion of oxobutanedioic acid, from one side of a membrane to the other.
Identifier: GO:0015131
Parent terms: is a C4-dicarboxylate transmembrane transporter activity
